# heme A biosynthetic process

Organism: Candida tropicalis MYA-3404
Source: Gene Ontology annotations
Aspect: biological process
Evidence codes: IEA electronic annotation

The chemical reactions and pathways resulting in the formation of heme A, a derivative of heme found in cytochrome aa3.

Genes annotated directly (1):
- COX15 (Cox15p): acts upstream of or within, IEA

Identifier: GO:0006784
Synonyms: haem A biosynthesis; haem A biosynthetic process; heme A anabolism; heme A biosynthesis; heme A formation; heme A synthesis
Parent terms: is a heme biosynthetic process
